Compound: PD128059
Species: Homo sapiens
Database: Probes & Drugs

Targets (8):
- CYP1A2 (cytochrome P450 family 1 subfamily A member 2): biochemical pActivity 4.0
- CYP3A4 (cytochrome P450 family 3 subfamily A member 4): biochemical pActivity 4.58
- DRD2 (dopamine receptor D2): cellular pActivity 5.48
- DRD3 (dopamine receptor D3): cellular pActivity 6.82
- HTR1A (5-hydroxytryptamine receptor 1A): cellular pActivity 5.3
- HTR2A (5-hydroxytryptamine receptor 2A): cellular pActivity 5.47
- HTR6 (5-hydroxytryptamine receptor 6): cellular pActivity 8.52
- HTR7 (5-hydroxytryptamine receptor 7): cellular pActivity 5.11
